# ribonucleoside triphosphate phosphatase activity

Organism: Saccharomyces cerevisiae S288C
Source: Gene Ontology annotations
Aspect: molecular function
Further genes annotated only to more specific terms: 322
Evidence codes: IBA biological aspect of ancestor; IDA direct assay; IGI genetic interaction; IMP mutant phenotype

Catalysis of the reaction: a ribonucleoside triphosphate + H2O = a ribonucleoside diphosphate + H+ + phosphate.

Genes annotated directly (6):
- NPP1 (nucleotide diphosphatase/phosphodiesterase NPP1): enables, IGI with PHO5 PMID:16278456; IGI with NPP2 PMID:16278456; IMP PMID:16278456; IBA
- GDA1 (guanosine diphosphatase): enables, IBA
- PHO5 (acid phosphatase PHO5): enables, IGI with NPP1 PMID:16278456; IGI with NPP2 PMID:16278456; IMP PMID:16278456
- NPP2 (nucleotide diphosphatase/phosphodiesterase NPP2): enables, IGI with PHO5 PMID:16278456; IGI with NPP1 PMID:16278456; IMP PMID:16278456; IBA
- HNT2 (bis(5'-adenosyl)-triphosphatase): enables, IDA PMID:1653209
- YND1 (apyrase): enables, IDA PMID:10409709; IBA

Identifier: GO:0017111
Synonyms: NTPase activity
Parent terms: is a pyrophosphatase activity
Child terms with annotated genes: GTPase activity (88); ATP hydrolysis activity (238)
